Disease: congenital myasthenic syndrome 6
Species: Rattus norvegicus
Database: Rat Genome Database disease ontology annotations
Description: A congenital myasthenic syndrome characterized by autosomal recessive inheritance of a presynaptic defect resulting in onset of muscle weakeness in infancy or early childhood and a tendency to have sudden apneic episodes that has material basis in homozygous or compound heterozygous mutation in the CHAT gene on chromosome 10q.
Identifier: DOID:0110671
Synonyms: CHAT-related condition; CMS1A2; CMS6; CMSEA; CMS Ia2; congenital myasthenic syndrome 6, presynaptic
Parent terms: is a autosomal recessive disease; is a congenital myasthenic syndrome; is a myasthenia gravis; is a Apnea
Evidence codes: ISO sequence orthology; ISS sequence or structural similarity

Genes annotated directly (1):
- Chat (choline O-acetyltransferase): ISO from CTD; ISO from OMIM; ISO from ClinVar PMID:11172068; 1 more | susceptibility, ISO PMID:11172068
